intestine smooth muscle contraction
Homo sapiens, Harmonizome dataset GO Biological Process Annotations 2025

A process in which force is generated within smooth muscle tissue, resulting in a change in muscle geometry. This process occurs in the intestine. Force generation involves a chemo-mechanical energy conversion step that is carried out by the actin/myosin complex activity, which generates force through ATP hydrolysis. The intestine is the section of the alimentary canal from the stomach to the anal canal. It includes the large intestine and small intestine. (Gene Ontology, GO_0014827)

Link: http://amigo.geneontology.org/amigo/term/GO:0014827
Set type: biological process
Association: gene-biological process associations from curated gene annotations
Measurement: association by literature curation

Genes (3):
- HTR1D (5-hydroxytryptamine receptor 1D)
- HTR2B (5-hydroxytryptamine receptor 2B)
- PTGER3 (prostaglandin E receptor 3)
